# valine-tRNA ligase activity

Organism: Drosophila melanogaster
Source: Gene Ontology annotations
Aspect: molecular function
Evidence codes: IBA biological aspect of ancestor; IEA electronic annotation; TAS traceable author statement

Catalysis of the reaction: L-valine + ATP + tRNA(Val) = L-valyl-tRNA(Val) + AMP + diphosphate + 2 H+.

Genes annotated directly (2):
- ValRS (Valyl-tRNA synthetase): enables, TAS PMID:26761199; IEA; IBA
- ValRS-m (Valyl-tRNA synthetase, mitochondrial): enables, TAS PMID:26761199; IEA; IBA

Identifier: GO:0004832
Synonyms: valyl-tRNA synthetase activity
Parent terms: is a aminoacyl-tRNA ligase activity
